Organism: Mus musculus
Source: Enrichr library MGI Mammalian Phenotype 2017
Set type: genes associated with a phenotype

Genes (43):
Maoa Hoxb8 Per1 Fgf2 Cacna1b Lta Slc18a2 Fos Nos1 Per2 Lep Mchr1 Cacna1g Hcrtr2 Kcnc2 Btbd9 Tnfrsf1a Hcrt Nos2 Hprt1 Cadps2 Tnfrsf1b Npas2 Bmal1 Sik3
Kcnb2 Prnp Hsd17b2 Per3 Atp1a3 Tnf Ube3a Tph2 Il10 Npy2r St3gal4 Kcna2 Il6 Ghrhr Vamp2 Slc6a4 Map6 Ptchd1

Gene set: MP:0001501 abnormal sleep pattern
